microRNA set: GTP binding (GO:0005525) (part 1 of 2)
Species: Homo sapiens
Database: miEAA, GO Annotations indirect mature

microRNAs (1841):
hsa-miR-548b-5p, hsa-miR-9-3p, hsa-miR-3180-3p, hsa-miR-4670-3p, hsa-miR-3152-3p, hsa-miR-6751-5p, hsa-miR-6883-3p, hsa-miR-20a-5p, hsa-miR-640, hsa-miR-182-5p, hsa-miR-3942-3p, hsa-miR-432-5p, hsa-miR-218-5p, hsa-miR-571, hsa-miR-4662b, hsa-miR-4703-5p, hsa-miR-489-5p, hsa-miR-548ao-5p, hsa-miR-4685-5p, hsa-miR-6516-3p, hsa-miR-3942-5p, hsa-miR-3197, hsa-miR-4768-5p, hsa-miR-6720-3p, hsa-miR-6838-5p,
hsa-miR-4762-3p, hsa-miR-3664-5p, hsa-miR-190a-3p, hsa-miR-6852-5p, hsa-miR-6752-5p, hsa-miR-6887-3p, hsa-miR-125b-5p, hsa-miR-769-5p, hsa-miR-4470, hsa-miR-3690, hsa-miR-3927-3p, hsa-miR-4433b-5p, hsa-miR-6800-3p, hsa-miR-99a-5p, hsa-miR-34b-5p, hsa-miR-1185-2-3p, hsa-miR-3914, hsa-miR-1296-5p, hsa-miR-490-5p, hsa-miR-1911-5p, hsa-miR-6791-5p, hsa-miR-147a, hsa-miR-378e, hsa-miR-301b-3p, hsa-miR-589-3p,
hsa-miR-6833-3p, hsa-miR-6772-5p, hsa-miR-221-3p, hsa-miR-3922-5p, hsa-miR-6870-3p, hsa-miR-379-5p, hsa-miR-4484, hsa-miR-4271, hsa-miR-5011-5p, hsa-miR-6833-5p, hsa-miR-518e-5p, hsa-miR-1250-5p, hsa-miR-656-3p, hsa-miR-217-5p, hsa-miR-29a-3p, hsa-miR-4518, hsa-miR-107, hsa-miR-6733-3p, hsa-miR-597-5p, hsa-miR-1268b, hsa-miR-624-3p, hsa-miR-1322, hsa-miR-373-5p, hsa-miR-548ar-5p, hsa-miR-676-3p,
hsa-miR-223-5p, hsa-miR-5692c, hsa-miR-4495, hsa-miR-378c, hsa-miR-3681-5p, hsa-miR-4645-5p, hsa-miR-526a-5p, hsa-miR-101-3p, hsa-miR-200b-3p, hsa-miR-378a-5p, hsa-miR-7114-5p, hsa-miR-367-5p, hsa-miR-1199-3p, hsa-miR-4290, hsa-miR-6740-5p, hsa-miR-620, hsa-miR-4725-5p, hsa-miR-6888-3p, hsa-miR-1-5p, hsa-miR-4454, hsa-miR-622, hsa-miR-628-5p, hsa-miR-99a-3p, hsa-miR-501-5p, hsa-miR-4474-5p,
hsa-miR-4277, hsa-miR-26a-5p, hsa-miR-1260a, hsa-miR-576-3p, hsa-miR-30b-5p, hsa-miR-1306-3p, hsa-miR-4664-5p, hsa-miR-6832-5p, hsa-miR-192-5p, hsa-miR-548l, hsa-miR-4427, hsa-miR-6504-5p, hsa-miR-3120-5p, hsa-miR-548ac, hsa-miR-3163, hsa-miR-1270, hsa-miR-6837-5p, hsa-miR-342-5p, hsa-miR-526b-5p, hsa-miR-1229-3p, hsa-miR-3184-3p, hsa-miR-106a-5p, hsa-miR-224-5p, hsa-miR-3148, hsa-miR-5692a,
hsa-miR-1288-5p, hsa-miR-6857-5p, hsa-miR-744-3p, hsa-miR-9-5p, hsa-miR-4755-3p, hsa-miR-4491, hsa-miR-5693, hsa-miR-1226-5p, hsa-miR-6894-3p, hsa-miR-450b-3p, hsa-miR-205-5p, hsa-miR-371b-5p, hsa-miR-3668, hsa-miR-188-5p, hsa-miR-4424, hsa-miR-5006-3p, hsa-miR-4524a-5p, hsa-miR-365b-5p, hsa-miR-4761-3p, hsa-miR-134-5p, hsa-miR-3182, hsa-miR-320b, hsa-miR-1292-3p, hsa-miR-873-3p, hsa-miR-2681-3p,
hsa-miR-433-3p, hsa-miR-6088, hsa-miR-3689f, hsa-miR-466, hsa-miR-4506, hsa-miR-199b-5p, hsa-miR-1910-3p, hsa-miR-744-5p, hsa-miR-4700-3p, hsa-miR-125a-5p, hsa-miR-4716-5p, hsa-miR-4468, hsa-miR-4687-5p, hsa-miR-372-5p, hsa-miR-135a-3p, hsa-miR-6079, hsa-miR-3652, hsa-miR-4327, hsa-miR-3911, hsa-miR-549a-3p, hsa-miR-130b-3p, hsa-miR-28-5p, hsa-miR-6731-5p, hsa-miR-7854-3p, hsa-miR-1234-3p,
hsa-miR-650, hsa-miR-708-5p, hsa-miR-4659b-3p, hsa-miR-10a-5p, hsa-miR-378h, hsa-miR-34c-5p, hsa-miR-1185-5p, hsa-miR-7152-3p, hsa-miR-642b-3p, hsa-miR-6821-3p, hsa-miR-204-3p, hsa-miR-130a-3p, hsa-miR-548as-3p, hsa-miR-5696, hsa-miR-6859-5p, hsa-miR-6500-5p, hsa-miR-652-3p, hsa-miR-96-3p, hsa-miR-541-3p, hsa-miR-7851-3p, hsa-miR-6874-5p, hsa-miR-32-3p, hsa-miR-4726-3p, hsa-miR-126-5p, hsa-miR-1914-5p,
hsa-miR-10a-3p, hsa-miR-93-5p, hsa-miR-376c-3p, hsa-miR-5590-5p, hsa-miR-200c-3p, hsa-miR-212-5p, hsa-miR-4786-5p, hsa-miR-3164, hsa-miR-5187-3p, hsa-miR-3612, hsa-miR-6782-5p, hsa-miR-548aj-3p, hsa-miR-7856-5p, hsa-miR-4773, hsa-miR-6516-5p, hsa-miR-133a-5p, hsa-miR-4653-5p, hsa-miR-3662, hsa-miR-4697-3p, hsa-miR-4516, hsa-miR-6715b-5p, hsa-miR-133b, hsa-miR-6133, hsa-miR-6735-5p, hsa-miR-302a-3p,
hsa-miR-153-5p, hsa-miR-598-3p, hsa-miR-3153, hsa-miR-6894-5p, hsa-miR-548am-5p, hsa-miR-3681-3p, hsa-miR-4721, hsa-miR-326, hsa-miR-4713-5p, hsa-miR-1272, hsa-miR-938, hsa-miR-5572, hsa-miR-493-5p, hsa-miR-4286, hsa-miR-6878-5p, hsa-miR-216a-5p, hsa-miR-505-5p, hsa-miR-5010-5p, hsa-miR-642b-5p, hsa-miR-653-5p, hsa-miR-5697, hsa-miR-555, hsa-miR-8068, hsa-miR-4796-3p, hsa-miR-6759-5p,
hsa-miR-3188, hsa-miR-6729-5p, hsa-miR-6724-5p, hsa-miR-6747-5p, hsa-miR-4779, hsa-miR-638, hsa-miR-6837-3p, hsa-miR-135a-5p, hsa-miR-4306, hsa-miR-548p, hsa-miR-3679-3p, hsa-miR-4778-3p, hsa-miR-631, hsa-miR-6893-3p, hsa-miR-1268a, hsa-miR-3191-5p, hsa-miR-4258, hsa-miR-6744-3p, hsa-miR-6776-5p, hsa-miR-103a-2-5p, hsa-miR-4447, hsa-miR-4798-5p, hsa-miR-4437, hsa-miR-7151-3p, hsa-miR-4659a-5p,
hsa-miR-18b-3p, hsa-miR-495-3p, hsa-miR-1236-3p, hsa-miR-6083, hsa-miR-6847-5p, hsa-miR-219b-5p, hsa-miR-186-5p, hsa-miR-6771-3p, hsa-miR-1282, hsa-miR-485-5p, hsa-miR-497-5p, hsa-miR-630, hsa-miR-4257, hsa-miR-1178-5p, hsa-miR-141-3p, hsa-miR-3974, hsa-miR-6071, hsa-miR-3161, hsa-miR-4262, hsa-miR-635, hsa-miR-19b-3p, hsa-miR-3192-5p, hsa-miR-3125, hsa-miR-4314, hsa-miR-1248,
hsa-miR-4674, hsa-miR-606, hsa-miR-337-5p, hsa-miR-503-5p, hsa-miR-450b-5p, hsa-miR-5580-3p, hsa-miR-132-3p, hsa-miR-664a-3p, hsa-miR-133a-3p, hsa-miR-4458, hsa-miR-548a-5p, hsa-miR-431-5p, hsa-miR-4480, hsa-miR-5089-3p, hsa-miR-3160-5p, hsa-miR-6762-5p, hsa-miR-582-5p, hsa-miR-1323, hsa-miR-1207-5p, hsa-miR-6769b-3p, hsa-miR-5681b, hsa-miR-892b, hsa-miR-152-3p, hsa-miR-5583-5p, hsa-miR-548aa,
hsa-miR-3924, hsa-miR-4507, hsa-miR-128-1-5p, hsa-miR-6739-3p, hsa-miR-513a-5p, hsa-miR-4735-5p, hsa-miR-7156-3p, hsa-miR-6847-3p, hsa-miR-6844, hsa-miR-548z, hsa-miR-30c-5p, hsa-miR-548au-5p, hsa-miR-4790-3p, hsa-miR-208a-3p, hsa-miR-664b-3p, hsa-miR-4793-5p, hsa-miR-21-5p, hsa-miR-874-3p, hsa-miR-148a-5p, hsa-miR-766-5p, hsa-miR-4446-3p, hsa-miR-125b-2-3p, hsa-miR-6753-5p, hsa-miR-5193, hsa-miR-764,
hsa-miR-1827, hsa-miR-561-3p, hsa-miR-27b-3p, hsa-miR-4272, hsa-miR-7158-5p, hsa-miR-4646-3p, hsa-miR-502-5p, hsa-miR-7153-5p, hsa-miR-6862-5p, hsa-miR-335-3p, hsa-miR-3978, hsa-miR-6814-5p, hsa-miR-590-5p, hsa-miR-329-3p, hsa-miR-378f, hsa-miR-942-3p, hsa-miR-6736-3p, hsa-let-7i-5p, hsa-miR-6738-3p, hsa-miR-146a-3p, hsa-miR-216b-3p, hsa-miR-4738-3p, hsa-miR-4255, hsa-miR-548ap-5p, hsa-miR-6726-5p,
hsa-miR-4487, hsa-miR-3654, hsa-miR-520b-3p, hsa-miR-7847-3p, hsa-miR-4510, hsa-miR-6795-5p, hsa-miR-6851-5p, hsa-miR-17-3p, hsa-miR-6509-5p, hsa-miR-1206, hsa-miR-6891-5p, hsa-miR-4274, hsa-miR-2467-3p, hsa-miR-548au-3p, hsa-miR-509-3-5p, hsa-miR-1470, hsa-miR-548at-3p, hsa-miR-197-5p, hsa-miR-6748-5p, hsa-miR-4742-3p, hsa-miR-548ay-5p, hsa-miR-29a-5p, hsa-miR-6794-5p, hsa-miR-6840-3p, hsa-miR-422a,
hsa-miR-4735-3p, hsa-miR-4320, hsa-miR-6885-3p, hsa-miR-2278, hsa-miR-192-3p, hsa-miR-5196-5p, hsa-miR-550a-5p, hsa-miR-3126-5p, hsa-miR-6761-3p, hsa-miR-1285-5p, hsa-miR-490-3p, hsa-miR-2115-3p, hsa-miR-4436a, hsa-miR-4638-5p, hsa-miR-3134, hsa-miR-4520-3p, hsa-miR-486-3p, hsa-miR-4731-5p, hsa-miR-655-5p, hsa-miR-4662a-5p, hsa-miR-6763-5p, hsa-miR-4640-3p, hsa-miR-518f-5p, hsa-miR-6511b-5p, hsa-miR-3150b-5p,
hsa-miR-6771-5p, hsa-miR-6794-3p, hsa-miR-6855-5p, hsa-miR-564, hsa-miR-548t-3p, hsa-miR-616-5p, hsa-miR-4643, hsa-miR-30d-5p, hsa-miR-6826-5p, hsa-miR-149-5p, hsa-miR-4671-3p, hsa-miR-3174, hsa-miR-8054, hsa-miR-1468-3p, hsa-miR-5088-3p, hsa-miR-6511b-3p, hsa-miR-4500, hsa-miR-21-3p, hsa-miR-1237-5p, hsa-miR-6817-5p, hsa-miR-6892-5p, hsa-miR-514a-5p, hsa-miR-548h-5p, hsa-miR-19a-3p, hsa-miR-1245b-3p,
hsa-miR-3920, hsa-miR-642a-5p, hsa-miR-381-3p, hsa-miR-30b-3p, hsa-miR-6799-5p, hsa-miR-6499-3p, hsa-miR-494-5p, hsa-miR-1301-3p, hsa-miR-942-5p, hsa-miR-1285-3p, hsa-miR-4254, hsa-miR-583, hsa-miR-1294, hsa-miR-138-2-3p, hsa-miR-548ay-3p, hsa-miR-500a-3p, hsa-miR-937-5p, hsa-miR-3975, hsa-miR-4438, hsa-miR-8059, hsa-miR-3620-5p, hsa-miR-7852-3p, hsa-miR-766-3p, hsa-miR-4736, hsa-miR-4749-5p,
hsa-miR-3977, hsa-miR-6861-3p, hsa-miR-524-5p, hsa-miR-2467-5p, hsa-miR-4772-5p, hsa-miR-5683, hsa-miR-944, hsa-miR-5590-3p, hsa-miR-548u, hsa-miR-140-3p, hsa-miR-373-3p, hsa-miR-181a-5p, hsa-miR-625-5p, hsa-miR-542-3p, hsa-miR-4423-3p, hsa-miR-633, hsa-miR-4680-5p, hsa-miR-330-3p, hsa-miR-495-5p, hsa-miR-92a-3p, hsa-miR-3622b-5p, hsa-miR-143-3p, hsa-miR-4725-3p, hsa-miR-4482-5p, hsa-miR-454-3p,
hsa-miR-1287-5p, hsa-miR-6768-5p, hsa-miR-6787-3p, hsa-miR-6871-3p, hsa-miR-3155a, hsa-miR-548bb-5p, hsa-miR-708-3p, hsa-miR-3609, hsa-miR-3913-5p, hsa-let-7a-5p, hsa-miR-3158-5p, hsa-miR-6769b-5p, hsa-miR-134-3p, hsa-miR-520d-3p, hsa-miR-374b-5p, hsa-miR-4682, hsa-miR-191-5p, hsa-miR-3199, hsa-miR-4278, hsa-miR-181d-5p, hsa-miR-4748, hsa-miR-6873-3p, hsa-miR-4659a-3p, hsa-miR-889-3p, hsa-miR-4640-5p,
hsa-miR-3139, hsa-miR-4481, hsa-miR-5680, hsa-miR-378b, hsa-miR-1911-3p, hsa-let-7b-5p, hsa-miR-4756-5p, hsa-miR-548c-5p, hsa-miR-548aj-5p, hsa-miR-511-3p, hsa-miR-5579-3p, hsa-miR-325, hsa-miR-558, hsa-miR-4517, hsa-miR-6750-5p, hsa-miR-4731-3p, hsa-miR-6808-5p, hsa-miR-4716-3p, hsa-miR-3689a-5p, hsa-miR-200c-5p, hsa-miR-6884-5p, hsa-miR-510-3p, hsa-miR-5582-5p, hsa-miR-3121-5p, hsa-miR-519b-5p,
hsa-miR-519a-3p, hsa-miR-3149, hsa-miR-3661, hsa-miR-330-5p, hsa-miR-26a-1-3p, hsa-miR-6511a-3p, hsa-miR-375-3p, hsa-miR-1298-3p, hsa-miR-548t-5p, hsa-miR-4309, hsa-miR-30a-5p, hsa-miR-4709-3p, hsa-miR-6776-3p, hsa-miR-6865-5p, hsa-miR-6858-3p, hsa-miR-1184, hsa-miR-6775-3p, hsa-miR-374a-3p, hsa-miR-23a-5p, hsa-miR-3685, hsa-miR-3689c, hsa-miR-384, hsa-miR-4420, hsa-miR-6890-3p, hsa-miR-6780a-3p,
hsa-miR-6802-5p, hsa-miR-370-5p, hsa-miR-122b-3p, hsa-miR-5787, hsa-miR-525-5p, hsa-miR-4671-5p, hsa-miR-221-5p, hsa-miR-6765-5p, hsa-miR-30e-3p, hsa-miR-520a-3p, hsa-miR-6751-3p, hsa-miR-4531, hsa-miR-23b-5p, hsa-miR-4434, hsa-miR-2117, hsa-miR-545-5p, hsa-miR-4801, hsa-miR-5589-3p, hsa-miR-124-5p, hsa-miR-3622a-3p, hsa-miR-1271-3p, hsa-miR-3655, hsa-miR-4657, hsa-miR-525-3p, hsa-miR-4772-3p,
hsa-miR-4308, hsa-miR-129-1-3p, hsa-miR-498-5p, hsa-miR-3925-3p, hsa-miR-6892-3p, hsa-miR-924, hsa-miR-412-3p, hsa-miR-4681, hsa-miR-3118, hsa-miR-6793-3p, hsa-miR-3606-3p, hsa-miR-6839-3p, hsa-miR-548x-3p, hsa-miR-484, hsa-miR-196a-3p, hsa-miR-4684-3p, hsa-miR-29c-3p, hsa-miR-615-3p, hsa-miR-483-3p, hsa-miR-548c-3p, hsa-miR-4745-5p, hsa-miR-4667-3p, hsa-miR-6881-3p, hsa-miR-193b-3p, hsa-miR-371a-5p,
hsa-miR-1227-3p, hsa-miR-627-5p, hsa-miR-199a-5p, hsa-miR-4707-3p, hsa-miR-3175, hsa-miR-6799-3p, hsa-miR-6512-3p, hsa-miR-934, hsa-miR-4665-5p, hsa-miR-4261, hsa-miR-3198, hsa-miR-4698, hsa-miR-657, hsa-miR-329-5p, hsa-miR-1208, hsa-miR-642a-3p, hsa-miR-1199-5p, hsa-miR-429, hsa-miR-2276-3p, hsa-miR-452-3p, hsa-miR-449b-5p, hsa-miR-6773-5p, hsa-miR-3940-3p, hsa-miR-411-3p, hsa-miR-4747-3p,
hsa-miR-96-5p, hsa-miR-4793-3p, hsa-miR-4644, hsa-miR-3666, hsa-miR-875-3p, hsa-miR-3689b-5p, hsa-miR-3187-3p, hsa-miR-5003-3p, hsa-miR-494-3p, hsa-miR-378i, hsa-miR-6829-5p, hsa-miR-1976, hsa-miR-3130-5p, hsa-miR-3196, hsa-miR-4514, hsa-miR-7161-3p, hsa-miR-6883-5p, hsa-miR-593-3p, hsa-miR-3621, hsa-miR-5580-5p, hsa-miR-1306-5p, hsa-miR-513b-5p, hsa-miR-4301, hsa-miR-567, hsa-miR-1293,
hsa-miR-4435, hsa-miR-548at-5p, hsa-miR-3940-5p, hsa-miR-1257, hsa-miR-4477b, hsa-miR-651-3p, hsa-miR-6500-3p, hsa-miR-5195-5p, hsa-miR-509-5p, hsa-miR-377-5p, hsa-miR-548ad-5p, hsa-miR-759, hsa-miR-3714, hsa-miR-4633-5p, hsa-miR-3691-3p, hsa-miR-6862-3p, hsa-miR-4490, hsa-miR-29b-3p, hsa-miR-6875-3p, hsa-miR-7978, hsa-miR-548as-5p, hsa-miR-296-5p, hsa-miR-6780b-5p, hsa-miR-6784-3p, hsa-miR-6853-3p,
hsa-miR-365a-5p, hsa-miR-6882-3p, hsa-miR-6875-5p, hsa-miR-6755-3p, hsa-miR-7977, hsa-miR-361-5p, hsa-miR-4446-5p, hsa-miR-6881-5p, hsa-miR-603, hsa-miR-6789-3p, hsa-miR-105-5p, hsa-miR-449a, hsa-miR-548ad-3p, hsa-miR-6758-5p, hsa-miR-6793-5p, hsa-miR-92a-2-5p, hsa-miR-4511, hsa-miR-568, hsa-miR-128-2-5p, hsa-miR-4757-5p, hsa-miR-548i, hsa-miR-6764-3p, hsa-miR-615-5p, hsa-miR-6513-5p, hsa-miR-6733-5p,
hsa-miR-3150b-3p, hsa-miR-3173-5p, hsa-miR-8066, hsa-miR-4763-5p, hsa-miR-3116, hsa-miR-320c, hsa-miR-4752, hsa-miR-142-5p, hsa-miR-2681-5p, hsa-miR-22-3p, hsa-miR-1236-5p, hsa-miR-659-3p, hsa-miR-4733-3p, hsa-miR-16-2-3p, hsa-miR-139-5p, hsa-miR-548g-3p, hsa-miR-6165, hsa-miR-1264, hsa-miR-548x-5p, hsa-miR-143-5p, hsa-miR-4729, hsa-miR-18b-5p, hsa-miR-4651, hsa-miR-5196-3p, hsa-miR-548az-3p,
hsa-miR-6509-3p, hsa-miR-219a-5p, hsa-miR-5591-3p, hsa-miR-4494, hsa-miR-3074-5p, hsa-miR-520g-5p, hsa-miR-7112-5p, hsa-miR-30a-3p, hsa-miR-2116-5p, hsa-miR-6508-5p, hsa-miR-4741, hsa-miR-4688, hsa-miR-6809-5p, hsa-miR-4722-3p, hsa-miR-4633-3p, hsa-miR-6868-5p, hsa-miR-7110-3p, hsa-miR-196b-5p, hsa-miR-340-3p, hsa-miR-660-5p, hsa-miR-4292, hsa-miR-5706, hsa-miR-610, hsa-miR-6845-3p, hsa-miR-3616-3p,
hsa-miR-1228-5p, hsa-miR-320d, hsa-miR-297, hsa-let-7e-5p, hsa-miR-3123, hsa-miR-6867-5p, hsa-miR-18a-3p, hsa-miR-1275, hsa-miR-194-5p, hsa-miR-4635, hsa-miR-135b-5p, hsa-miR-4632-3p, hsa-miR-4647, hsa-miR-6727-3p, hsa-miR-4804-3p, hsa-miR-4728-3p, hsa-miR-4795-5p, hsa-miR-302e, hsa-miR-448, hsa-miR-4680-3p, hsa-miR-122-5p, hsa-miR-5195-3p, hsa-miR-7151-5p, hsa-miR-23b-3p, hsa-miR-1245a,
hsa-miR-2110, hsa-miR-548an, hsa-miR-6893-5p, hsa-miR-106b-5p, hsa-miR-4689, hsa-miR-6879-5p, hsa-miR-32-5p, hsa-miR-891b, hsa-miR-6778-5p, hsa-miR-6890-5p, hsa-miR-3150a-3p, hsa-miR-211-5p, hsa-miR-548am-3p, hsa-miR-6810-5p, hsa-miR-6728-3p, hsa-miR-550b-3p, hsa-miR-4423-5p, hsa-miR-1825, hsa-miR-6834-3p, hsa-miR-6805-3p, hsa-miR-887-5p, hsa-miR-6824-5p, hsa-miR-623, hsa-miR-922, hsa-miR-6831-5p,
hsa-miR-4799-5p, hsa-miR-6816-5p, hsa-miR-4666b, hsa-miR-644a, hsa-miR-6866-5p, hsa-miR-139-3p, hsa-miR-7109-5p, hsa-miR-6849-3p, hsa-miR-425-3p, hsa-miR-214-5p, hsa-miR-519d-5p, hsa-miR-6728-5p, hsa-miR-939-3p, hsa-miR-7160-5p, hsa-miR-3117-5p, hsa-miR-433-5p, hsa-miR-518d-5p, hsa-miR-181b-2-3p, hsa-miR-4275, hsa-miR-6879-3p, hsa-miR-3179, hsa-miR-155-3p, hsa-miR-6780a-5p, hsa-miR-7152-5p, hsa-miR-320a-3p,
hsa-miR-4295, hsa-miR-187-3p, hsa-miR-7150, hsa-miR-940, hsa-miR-3121-3p, hsa-miR-4524b-3p, hsa-miR-1253, hsa-miR-3135b, hsa-miR-1252-3p, hsa-miR-323a-3p, hsa-miR-377-3p, hsa-miR-5586-3p, hsa-miR-3194-5p, hsa-miR-203a-3p, hsa-miR-6834-5p, hsa-miR-520e-3p, hsa-miR-6774-5p, hsa-miR-1909-3p, hsa-miR-6829-3p, hsa-miR-4639-3p, hsa-miR-6815-3p, hsa-miR-6777-5p, hsa-miR-31-5p, hsa-miR-4539, hsa-miR-1273h-5p,
hsa-miR-410-5p, hsa-miR-6787-5p, hsa-miR-1267, hsa-miR-215-5p, hsa-miR-4441, hsa-miR-6770-3p, hsa-miR-6769a-3p, hsa-miR-6760-3p, hsa-miR-6865-3p, hsa-miR-8085, hsa-miR-548w, hsa-miR-4687-3p, hsa-let-7f-5p, hsa-miR-6089, hsa-miR-181a-2-3p, hsa-miR-4319, hsa-miR-4797-5p, hsa-miR-4649-5p, hsa-miR-574-3p, hsa-miR-4537, hsa-miR-155-5p, hsa-miR-4302, hsa-miR-183-3p, hsa-miR-4287, hsa-miR-3944-5p,
hsa-miR-1233-5p, hsa-miR-4525, hsa-miR-1203, hsa-miR-3907, hsa-miR-4634, hsa-miR-4720-3p, hsa-miR-454-5p, hsa-miR-637, hsa-miR-4732-5p, hsa-miR-8077, hsa-miR-4728-5p, hsa-miR-1305, hsa-miR-3202, hsa-miR-3619-5p, hsa-miR-663a, hsa-miR-6749-3p, hsa-miR-4436b-5p, hsa-miR-575, hsa-miR-665, hsa-miR-8081, hsa-miR-4273, hsa-miR-6779-5p, hsa-miR-6848-3p, hsa-let-7d-5p, hsa-miR-5591-5p
